# AUGGCGC

Organism: Mus musculus
Source: miEAA, miRBase Seed family mature

microRNAs (1):
mmu-miR-652-3p
